Organism: Sus scrofa
Source: TISSUES (Jensen lab), experiments channel; confidence from 1 to 5 (part 1 of 3)
Aspect: BrendaTissueOBO

Genes annotated directly: confidence 0, Array (3656):
A0A286ZHX0_PIG, A0A286ZW56_PIG, A0A287AP59_PIG, A0A287AW63_PIG, A0A287B4H3_PIG, A0A287B5P1_PIG, A0A287B8J8_PIG, A0A287BMT3_PIG, A0A287BQ31_PIG, A0A5G2QG23_PIG, A0A5G2QIM0_PIG, A0A5G2QKY7_PIG, A0A5G2QQM5_PIG, A0A5G2QZ01_PIG, A0A5G2QZE0_PIG, A0A5G2R0J5_PIG, A0A5G2R693_PIG, A0A5G2R9S5_PIG, A0A5G2RDH0_PIG, A0A5G2RFA1_PIG, A0A5G2RGZ8_PIG, A0A5G2RHI4_PIG, A1BG, A1CF, AAAS,
AACS, AAMDC, AARS2, AASDHPPT, AASS, AATF, ABAT, ABCA3, ABCA5, ABCA7, ABCB1, ABCB6, ABCC1, ABCC2, ABCC3, ABCC5, ABCD2, ABCF1, ABCF2, ABCG8, ABHD1, ABHD10, ABHD11, ABHD14A, ABHD4,
ABHD5, ABI2, ABITRAM, ABL1, ABRACL, ABTB1, ACAD10, ACAD11, ACADM, ACBD6, ACE, ACKR1, ACKR3, ACOT6, ACOX3, ACP6, ACSM5, ACTR6, ACVRL1, ACYP1, ADA, ADAM11, ADAM15, ADAM21, ADAM23,
ADAM8, ADAMTS12, ADAMTS15, ADAMTS19, ADAMTS2, ADAMTS20, ADAMTS5, ADAMTS6, ADAMTSL1, ADAMTSL4, ADAP1, ADAP2, ADAR, ADAT1, ADAT2, ADCK1, ADCY1, ADCY5, ADD2, ADGRA1, ADGRB2, ADGRB3, ADGRD1, ADGRG5, ADGRL3,
ADI1, ADIG, ADNP2, ADPGK, ADPRH, ADPRM, ADPRS, ADRA1B, ADRA2B, ADSS1, ADSS2, AEBP1, AEN, AFG1L, AFG2B, AGAP2, AGAP3, AGBL5, AGFG2, AGMO, AGO2, AGTPBP1, AGTR2, AGTRAP, AHSG,
AK1, AK2, AK8, AKAP12, AKAP7, AKIP1, AKR7A2, AKT1S1, AKT2, AKT3, ALDH16A1, ALDH1A3, ALDH1L1, ALDH4A1, ALDH5A1, ALDOC, ALG1, ALG12, ALG14, ALKBH2, ALKBH4, ALKBH6, ALKBH8, ALOX15B, ALOX5,
ALS2, AMBP, AMBRA1, AMDHD1, AMDHD2, AMELX, AMER1, AMIGO3, AMMECR1, AMN, AMOTL2, AMPD3, ANAPC10, ANAPC11, ANAPC15, ANAPC5, ANGEL2, ANGPT1, ANGPTL1, ANGPTL2, ANGPTL7, ANK1, ANKH, ANKMY2, ANKRD11,
ANKRD22, ANKRD27, ANKRD29, ANKRD42, ANKRD49, ANKS1A, ANKS3, ANKZF1, ANLN, ANO9, ANP32E, ANXA1, AOC1, AP1AR, AP1G2, AP1S1, AP1S2, AP2A1, AP4B1, AP5M1, APBB1, APEX2, APH1B, APLF, APLP1,
APOBEC3B, APOBR, APOE, APOO, APOOL, APPL2, APTX, ARAP2, ARHGAP18, ARHGAP23, ARHGAP30, ARHGAP36, ARHGAP45, ARHGAP6, ARHGDIB, ARHGEF1, ARHGEF10L, ARHGEF11, ARHGEF15, ARHGEF25, ARHGEF28, ARHGEF3, ARHGEF38, ARHGEF7, ARID1B,
ARID3B, ARID5A, ARK2C, ARL11, ARL2, ARMC7, ARMC9, ARNT2, ARPC3, ARRDC3, ARSB, ART1, ART4, AS3MT, ASAH2, ASAP1, ASAP3, ASB13, ASB7, ASCL4, ASF1A, ASGR2, ASL, ASNSD1, ASPA,
ASPHD2, ASPN, ASS1, ASTE1, ASXL1, ATAD2, ATF3, ATG12, ATG14, ATG16L1, ATG9A, ATG9B, ATL1, ATOH8, ATP10B, ATP10D, ATP1B2, ATP2B4, ATP2C2, ATP4B, ATP5ME, ATP5MG, ATP5MK, ATP6V1C1, ATP6V1G2,
ATP6V1H, ATP8B2, ATPAF2, ATR, ATXN2L, ATXN7L1, ATXN7L2, ATXN7L3, AURKA, AURKB, AVP, AXIN2, B3GALT2, B4GALNT1, B4GALNT2, B4GALT2, BAALC, BACC1, BAG4, BAIAP2L1, BAMBI, BANP, BAP1, BARD1, BARX2,
BAX, BBLN, BBS10, BBS4, BCAP29, BCAR3, BCAS4, BCCIP, BCDIN3D, BCKDHB, BCL6B, BCL7B, BCL9, BCOR, BCORL1, BCS1L, BEND4, BEST1, BET1, BEX1, BEX3, BFSP1, BHLHA9, BICD2, BICDL1,
BICDL2, BICRA, BID, BIN3, BIVM, BLM, BLMH, BLOC1S5, BLTP2, BLTP3B, BMI1, BMP5, BMP6, BMPER, BNC2, BNIP1, BOK, BOLA3, BORCS5, BPIFB2, BPIFC, BRAT1, BRINP2, BRMS1L, BRPF3,
BSPRY, BTBD17, BTBD19, BTBD8, BTC, BTG3, BTNL9, BUD13, BUD23, BZW2, C11orf1, C11orf80, C12H17orf75, C12orf65, C14H22orf15, C14H8orf74, C14orf119, C15H2orf69, C15orf39, C17H20orf173, C19orf12, C19orf54, C1D, C1H15orf61, C1orf112,
C1orf115, C1orf53, C1QL3, C1QTNF7, C1RL, C2, C20orf27, C2CD2, C2CD3, C2orf72, C2orf73, C2orf88, C3H2orf42, C3orf18, C4H8orf33, C4orf33, C4orf46, C5H22orf23, C5orf15, C5orf34, C6H19orf18, C6H19orf33, C7orf50, C8G, C9orf131,
C9orf152, CA10, CA5B, CA9, CACHD1, CACNA1E, CACNA1I, CACNB2, CACNB3, CACNG5, CADM2, CADM3, CALCR, CALY, CAMK1, CAMK1D, CAMK2D, CAMK2N1, CAMKK1, CAMSAP1, CAMSAP2, CAMTA2, CAP2, CAPN3, CAPN5,
CAPRIN1, CAPRIN2, CARD14, CARD19, CARHSP1, CARM1, CARS2, CASP10, CASP9, CASR, CAVIN4, CBLN4, CBX4, CBX8, CC2D1B, CCAR2, CCBE1, CCDC102A, CCDC12, CCDC120, CCDC126, CCDC136, CCDC14, CCDC15, CCDC181,
CCDC188, CCDC22, CCDC24, CCDC33, CCDC59, CCDC60, CCDC61, CCDC66, CCDC69, CCDC71, CCDC74B, CCDC88A, CCDC9, CCL11, CCL17, CCL19, CCL21, CCL24, CCM2, CCN1, CCN5, CCNB2, CCNE1, CCNE2, CCNJ,
CCNQ, CCNYL1, CCR10, CCT8L2, CD19, CD209, CD22, CD247, CD248, CD2BP2, CD300LG, CD34, CD37, CD3G, CD48, CD53, CD68, CD69, CD72, CD79B, CD83, CD8A, CD93, CD99L2, CDADC1,
CDC123, CDC14A, CDC25A, CDC34, CDC37L1, CDC40, CDC42BPB, CDCA7, CDH11, CDH2, CDH22, CDH23, CDH6, CDHR1, CDIP1, CDK1, CDK11, CDK14, CDK2, CDK3, CDK5R1, CDK5RAP2, CDKN2C, CDKN3, CDON,
CDPF1, CDYL, CEACAM16, CEACAM19, CEBPA, CECR2, CELA2, CELF1, CELSR3, CENPC, CENPP, CENPV, CENPW, CEP104, CEP131, CEP135, CEP170B, CEP290, CEP41, CEP43, CEP57, CEP57L1, CEP76, CEP78, CEP85L,
CEP97, CERS6, CERT1, CFAP20, CFAP58, CFAP65, CFAP70, CFI, CFP, CGN, CH25H, CHAD, CHADL, CHCHD10, CHCHD4, CHCHD5, CHD1L, CHD7, CHFR, CHGB, CHI3L2, CHM, CHMP1A, CHMP6, CHODL,
CHPF, CHRD, CHRDL2, CHST11, CHST12, CHST4, CHSY1, CIAPIN1, CIART, CIB2, CIDEA, CIDEB, CIDEC, CIITA, CISD3, CISH, CITED4, CKAP2, CLASRP, CLC, CLCF1, CLCN1, CLCN5, CLCN6, CLDN11,
CLDN14, CLDN17, CLDN18, CLDN23, CLDN7, CLEC11A, CLEC14A, CLEC19A, CLEC1A, CLEC2B, CLEC7A, CLIC5, CLIP2, CLIP4, CLK3, CLMP, CLN5, CLN8, CLPTM1L, CLRN3, CMKLR1, CMKLR2, CMSS1, CMTM7, CMTR1,
CMTR2, CNDP1, CNGA2, CNIH1, CNIH3, CNKSR1, CNKSR3, CNMD, CNNM2, CNOT6, CNR2, CNRIP1, CNST, CNTN1, CNTN6, CNTNAP5, CNTROB, COASY, COG2, COL13A1, COL15A1, COL17A1, COL21A1, COL26A1, COL4A1,
COL4A2, COL4A4, COL4A6, COL8A1, COL8A2, COL9A2, COLEC10, COLGALT2, COMMD2, COMMD3, COMMD8, COP1, COPS8, COPS9, CORO1A, CORO1C, CORO2A, COX18, COX7C, CP, CPB2, CPEB1, CPLX3, CPN1, CPSF2,
CPT2, CPXM1, CPXM2, CRACDL, CRADD, CRISP2, CRISPLD1, CRISPLD2, CRLF3, CRLS1, CRNN, CRPPA, CRTAC1, CRTAP, CRTC2, CRY1, CRYBG1, CRYGN, CRYM, CRYZ, CSF1, CSF2, CSF3, CSK, CSKMT,
CSNK1G1, CSNK1G2, CSPG4, CSPP1, CSRNP1, CSRNP3, CSRP2, CTBP2, CTCFL, CTDP1, CTH, CTNNA2, CTNNBIP1, CTNNBL1, CTNND1, CTRB2, CTRL, CTSO, CTTNBP2, CUEDC1, CUL4B, CUL5, CUL7, CUTC, CUX1,
CXXC1, CXXC5, CYB561D1, CYBC1, CYFIP2, CYP11A1, CYP21A1, CYP2D6, CYP2U1, CYP2W1, CYP4A24, CYP4V2, CYREN, CYRIA, CYSRT1, CYTIP, DAB1, DACT1, DAP3, DARS1, DBNDD1, DBNL, DCAF10, DCAF11, DCAF13,
DCLK2, DCLRE1A, DCLRE1C, DCPS, DCTN3, DCX, DDHD1, DDN, DDRGK1, DDX20, DDX23, DDX24, DDX4, DDX47, DDX52, DDX55, DDX56, DDX60, DENND2C, DENR, DET1, DFFA, DFFB, DGAT1, DGKE,
DGKZ, DGUOK, DHCR7, DHODH, DHRS1, DHX29, DHX30, DHX36, DHX40, DHX58, DIAPH3, DIO2, DIPK1A, DIPK1B, DIPK2A, DIPK2B, DIS3, DIS3L, DIS3L2, DISP2, DISP3, DLC1, DLEU7, DLGAP2, DLX1,
DMAP1, DMRT1, DMRTA1, DMRTA2, DMRTB1, DMTN, DMXL2, DNAAF8, DNAH12, DNAH9, DNAJA4, DNAJB14, DNAJB3, DNAJB4, DNAJB5, DNAJC12, DNAJC16, DNAJC17, DNAJC2, DNAJC21, DNAJC22, DNAJC27, DNAJC28, DNAJC7, DNAJC9,
DNAL1, DNHD1, DNMT3B, DNPEP, DNTTIP1, DOC2A, DOCK3, DOCK4, DOK1, DOK5, DOLK, DOLPP1, DONSON, DPF1, DPF2, DPF3, DPH5, DPM2, DPP10, DPP3, DPY19L4, DRD2, DSCAM, DSG1, DST,
DSTYK, DTL, DTWD1, DTX3, DTX3L, DUOX1, DUS1L, DUSP10, DUSP13B, DUSP2, DUSP28, DUSP3, DUSP5, DYM, DYNC1LI1, DYNLT3, DYRK1B, DYRK2, DYRK3, DZANK1, DZIP3, E2F3, E2F4, E2F5, E2F6,
EARS2, EBF2, EBNA1BP2, EBP, ECD, ECHDC3, EDA, EDAR, EDARADD, EDC4, EDDM3B, EDEM2, EEF2K, EEF2KMT, EFCAB12, EFHD1, EFNA5, EFNB2, EFR3B, EGFL6, EGFL7, EGFLAM, EGLN2, EHBP1, EHD4,
EID1, EIF1AD, EIF1B, EIF2AK1, EIF2B3, EIF3M, EIF4E2, EIF4ENIF1, ELAC1, ELAVL3, ELF3, ELF4, ELK4, ELL, ELL3, ELMO3, ELMOD3, ELOVL1, ELP5, EMC1, EMC8, EMC9, EME1, EMID1, EMILIN1,
EMILIN3, EML2, EML3, EMX2, ENC1, ENDOD1, ENDOV, ENGASE, ENHO, ENO4, ENPP2, ENTR1, ENTREP1, ENTREP2, ENTREP3, EOGT, EPB41L2, EPDR1, EPG5, EPHA8, EPHB2, EPHB4, EPHX3, EPN3, EPS8L1,
ERBB2, ERCC6, ERCC8, ERICH1, ERICH3, ESCO2-2, ESM1, ESPNL, ESS2, ETS2, ETV3, EVI2B, EVI5, EVI5L, EVL, EXD3, EXO1, EXO5, EXOC3L2, EXOG, EXOSC1, EXOSC2, EXOSC3, EZH1, F12,
F1RF63_PIG, F1RI37_PIG, F1RN91_PIG, F1RNR1_PIG, F1RWE6_PIG, F1RXJ8_PIG, F1RYH2_PIG, F1S1H9_PIG, F1S1S3_PIG, F1S501_PIG, F1S6W1_PIG, F1S975_PIG, F1S9H7_PIG, F1SMF9_PIG, F1SSN1_PIG, F1SUX2_PIG, F2RL2, FA2H, FABP5, FAH, FAIM, FAM110B, FAM117B, FAM124A, FAM131C,
FAM149B1, FAM170B, FAM177A1, FAM178B, FAM184B, FAM185A, FAM193A, FAM20C, FAM217B, FAM221B, FAM3A, FAM53C, FAM76B, FAM78A, FAM78B, FAM81A, FAM89A, FANCG, FANCI, FAR2, FARP2, FASTK, FASTKD3, FASTKD4, FAT2,
FAT3, FBLN1, FBLN5, FBLN7, FBXL18, FBXL6, FBXO17, FBXO25, FBXO31, FBXO39, FBXO40, FBXO48, FBXO6, FBXO7, FCMR, FCRLA, FCSK, FDXACB1, FEM1C, FFAR4, FGD5, FGF10, FGF12, FGF2, FGF20,
FGF23, FGF8, FGFR3, FGG, FGGY, FGL2, FGR, FHDC1, FHIP1B, FHIP2B, FHL3, FIBIN, FIG4, FIGLA, FJX1, FKBP1B, FKBP3, FKBP7, FKBPL, FLOT2, FLRT2, FLT3, FLVCR1, FLYWCH1, FMN2,
FNBP1, FNDC4, FNDC5, FNTB, FOXA2, FOXA3, FOXB1, FOXD4, FOXE3, FOXF2, FOXI1, FOXI2, FOXJ1, FOXL1, FOXP2, FRG1, FRMD1, FRMD3, FRMD8, FRMPD2, FRMPD4, FSCN1, FSD1L, FST, FTH1,
FTSJ1, FUT9, FXN, FXR2, FXYD5, FXYD7, FZD10, G2E3, G6PC3, GAA, GABPB1, GABPB2, GABRP, GADD45B, GALK1, GALM, GALNS, GALNT16, GALNT9, GALNTL5, GALP, GAR1, GAREM2, GARNL3, GAS7,
GASK1A, GATA2, GATA4, GATA5, GATAD1, GC, GCA, GCC1, GCKR, GCLC, GCLM, GCNT7, GDAP1L1, GDAP2, GDF10, GDF11, GDPD2, GDPD5, GEMIN2, GEMIN5, GET1, GFI1B, GFOD1, GFRA4, GGA2,
GGA3, GGNBP2, GGPS1, GGT5, GGT7, GHR, GIGYF2, GJB7, GJD2, GJD4, GLE1, GLI1, GLI2, GLI4, GLIPR1, GLIPR2, GLMN, GLMP, GLP1R, GLRX3, GLT8D2, GLTPD2, GM2A, GMPR, GMPS,
GNA14, GNAZ, GNB1L, GNG13, GNG14, GNL3, GNPAT, GNPDA2, GOLGA2, GOLGA5, GON4L, GON7, GPAT3, GPATCH1, GPATCH2, GPATCH2L, GPATCH4, GPC1, GPC3, GPC4, GPN1, GPR108, GPR15, GPR15LG, GPR173,
GPR176, GPR183, GPR37, GPR37L1, GPR52, GPRC5C, GPRC6A, GPS2, GPSM3, GPT, GPX2, GPX8, GRAMD1B, GRAMD4, GRAP2, GRB10, GRHPR, GRIA1, GRIK3, GRIK5, GRIN2A, GRIN3A, GRIP1, GRIP2, GRIPAP1,
GRK5, GRK7, GRM7, GRP, GRTP1, GSE1, GSKIP, GSS, GSTO1, GTF2H2C, GTF2H3, GTF3A, GTF3C3, GTF3C4, GTPBP4, GUCY1A1, GUCY2D, GUF1, GULP1, GUSB, GZMB, GZMM, H2AC1, HABP4, HACL1,
HAND1, HAS2, HAT1, HAUS5, HAUS7, HAVCR1, HAX1, HCRT, HDAC11, HDDC2, HDGFL1, HEATR6, HEBP1, HECTD3, HECTD4, HELB, HELQ, HENMT1, HEPACAM, HES3, HES6, HEXIM1, HEYL, HGF, HHEX,
HHIP, HHIPL1, HINT3, HIPK3, HIRIP3, HK1, HK3, HLX, HMBS, HMGA2, HMGN3, HMGXB3, HMX1, HMX2, HMX3, HNF1A, HNF1B, HNRNPLL, HOXA13, HOXA2, HOXA4, HOXB2, HOXB3, HOXB5, HOXB6,
HOXB8, HOXB9, HOXC13, HOXD3, HOXD4, HPD, HPS5, HPSE2, HS3ST3A1, HS6ST3, HSD11B1, HSD17B1, HSF1, HSF2, HSPA12A, HSPA14, HSPB6, HSPBAP1, HSPH1, HTRA3, HTT, HVCN1, HYKK, HYPK, I3L9Z6_PIG,
I3LA07_PIG, I3LLG5_PIG, I3LM43_PIG, I3LND9_PIG, I3LQ36_PIG, ICMT, IFFO2, IFI30, IFI35, IFI44, IFIT2, IFN-DELTA-5, IFNA1, IFRD2, IFT122, IFT43, IFT54, IFT57, IGF2BP1, IGF2BP2, IGF2BP3, IGFALS, IGFBP6, IGSF8, IGSF9,
IHH, IKBIP, IKBKB, IKBKE, IKBKG, IL10, IL11RA, IL12A, IL17RC, IL18BP, IL20RA, IL21R, IL22RA1, IL25, IL2RG, IL34, IL4R, ILDR2, ILF3, ILKAP, IMMP2L, IMP3, IMP4, IMPA1, IMPDH1,
INA, INF2, ING1, ING3, INHBA, INIP, INKA2, INO80B, INO80E, INPP4B, INPP5B, INPP5F, INS, INSYN2A, INTS1, INTS10, INTS11, INTS13, INTS2, INTS4, INTS5, INTS6L, INTS7, IPO13, IPO8,
IQSEC3, IQUB, IRAK2, IRF2BP1, IRF9, IRGQ, IRS4, IRX3, ISG20L2, ISLR, ISM1, ISM2, ISOC2, ISX, ITFG2, ITGA11, ITGA2B, ITGA5, ITGA8, ITGB2, ITGB3, ITGB4, ITGB5, ITIH2, ITIH4,
ITPK1, ITPR3, ITPRID1, IVL, IYD, IZUMO1, IZUMO1R, IZUMO2, JADE3, JAK2, JAM2, JAM3, JMJD6, JPH2, JPH4, JPT1, K7GRN6_PIG, K7GSB8_PIG, KASH5, KAT2A, KATNA1, KATNB1, KATNIP, KAZALD1, KBTBD3,
KBTBD7, KBTBD8, KCNA3, KCNB1, KCNC3, KCNC4, KCND2, KCNE3, KCNG1, KCNG2, KCNG4, KCNH2, KCNIP1, KCNJ11, KCNJ15, KCNJ3, KCNK15, KCNK17, KCNK6, KCNMB3, KCNQ5, KCNU1, KCP, KCTD10, KCTD11,
KCTD12, KCTD17, KCTD18, KCTD20, KCTD7, KDF1, KDM1B, KDM6B, KDM8, KERA, KHDRBS3, KHK, KHNYN, KHSRP, KIAA0040, KIAA0513, KIAA0930, KIAA1217, KIAA2012, KIF11, KIF14, KIF15, KIF17, KIF1C, KIF20B,
KIF24, KIF3B, KIF3C, KIFC3, KIRREL3, KISS1, KLF1, KLF9, KLHDC4, KLHDC7A, KLHDC8A, KLHL1, KLHL14, KLHL20, KLHL21, KLHL29, KLHL32, KLHL33, KLHL35, KLHL4, KLHL41, KLHL5, KMT2B, KMT2D, KMT5B,
KNDC1, KPNA5, KPNA7, KRIT1, KRT10, KRT25, KRT32, KRT72, KRT75, KRT82, KSR1, KY, KYAT1, KYNU, L3MBTL2, L3MBTL3, LAMA1, LAMA3, LAMC2, LAMP1, LANCL1, LAPTM5, LARP1B, LARS2, LCAT,
LCK, LCN10, LCN2, LCN6, LCOR, LCORL, LDB3, LDLRAD1, LDLRAD2, LDLRAD3, LEF1, LEMD2, LEPROTL1, LETM1, LETM2, LGALS4, LGI1, LGI3, LGR4, LHFPL7, LHX2, LHX4, LHX6, LHX8, LHX9,
LIF, LIG4, LIMK1, LIMS2, LIN37, LIN52, LIN54, LIN7B, LIPE, LIPM, LIPT2, LITAF, LLPH, LMBR1L, LMLN, LMNA, LMNB2, LMO4-2, LMTK1, LMX1B, LNPK, LNX1, LOC100124654, LOC100152206, LOC100152475,
LOC100152712, LOC100152873, LOC100152878, LOC100153093, LOC100153094, LOC100153240, LOC100153340, LOC100153719, LOC100153913, LOC100153925, LOC100154042, LOC100154323, LOC100154405, LOC100154757, LOC100154959, LOC100154979, LOC100155138, LOC100155759, LOC100155823, LOC100156062, LOC100156107, LOC100156119, LOC100156611, LOC100156766, LOC100157508,
LOC100157785, LOC100158011, LOC100158167, LOC100510975, LOC100512174, LOC100512181, LOC100512210, LOC100512549, LOC100512873, LOC100512926, LOC100513259, LOC100513362, LOC100513415, LOC100513557, LOC100513800, LOC100513863, LOC100513868, LOC100514009, LOC100514860, LOC100514986, LOC100515042, LOC100515166, LOC100515551, LOC100515784, LOC100515837,
LOC100516511, LOC100516631, LOC100517129, LOC100517502, LOC100517649, LOC100517771, LOC100517900, LOC100518052, LOC100518301, LOC100518330, LOC100518442, LOC100519177, LOC100519710, LOC100520042, LOC100520329, LOC100520342, LOC100520991, LOC100520992, LOC100521140, LOC100521877, LOC100522130, LOC100522263, LOC100522401, LOC100523076, LOC100523079,
LOC100523244, LOC100523624, LOC100523670, LOC100523835, LOC100523913, LOC100524388, LOC100524508, LOC100524737, LOC100525471, LOC100525476, LOC100525729, LOC100620277, LOC100621521, LOC100622424, LOC100623999, LOC100624086, LOC100624226, LOC100626318, LOC100736569, LOC100736710, LOC100736743, LOC100737069, LOC100737912, LOC100737988, LOC100738412,
LOC100738739, LOC100739490, LOC100739499, LOC102158088, LOC102164650, LOC102165149, LOC102166678, LOC102167001, LOC106507488, LOC110255204, LOC110255217, LOC110255232, LOC110255360, LOC110255374, LOC110258087, LOC110258217, LOC110258581, LOC110258722, LOC110259001, LOC110259006, LOC110259104, LOC110259265, LOC396787, LOC396795, LOC641352,
LONRF1, LONRF2, LOX, LOXL2, LOXL4, LPAR4, LPCAT2, LPIN1, LRCH2, LRFN3, LRIF1, LRP11, LRP12, LRP2, LRP2BP, LRP8, LRRC24, LRRC4, LRRC43, LRRC73, LRRC75B, LRRC8B, LRRCC1, LRRFIP1, LRRFIP2,
LRRIQ3, LRRK1, LRRN2, LRRTM3, LRSAM1, LRTM2, LRWD1, LSAMP, LSM11, LSM14B, LSR, LTBP2, LTBR, LTV1, LXN, LY6H, LY75, LYN, LYPLA2, LYRM1, LYSMD4, LYVE1, LZTR1, MAB21L4, MACO1,
MAD2L1, MAD2L2, MAFF, MAFK, MAGEB18, MAGEF1, MAGEL2, MAGI2, MAGIX, MAGOHB, MAIP1, MAMDC4, MAMLD1, MAP1LC3A, MAP2K5, MAP3K12, MAP3K20, MAP3K8, MAP6, MAP7D1, MAPK10, MAPK4, MAPKAPK2, MARCHF8, MARK1,
MARVELD2, MAST4, MASTL, MATN1, MATN2, MBD1, MBD6, MBOAT2, MBOAT7, MC3R, MCAM, MCCD1, MCF2, MCHR1, MCM3, MCM4, MCM8, MCPH1, MCRS1, MCU, MDC1, MDFI, MDGA2, ME3, MEAK7,
MED10, MED12L, MED15, MED24, MED25, MED27, MED7, MED8, MEGF11, MEGF8, MEOX1, MEPCE, MERTK, MESP1, METAP1D, METRNL, METTL1, METTL21A, METTL22, METTL25B, METTL4, METTL5, METTL6, MFAP5, MFGE8,
MFN2, MGAM2, MGAT2, MGAT3, MGAT5B, MGME1, MGRN1, MGST2, MIB2, MICALL1, MICALL2, MICU3, MIER1, MIF, MINDY3, MINDY4, MIPEP, MIR100, MIR105-2, MIR1285, MIR152, MIR181C, MIR184, MIR187, MIR196A-2,
MIR214, MIR218-1, MIR2411, MIR29C, MIR323, MIR362, MIR411, MIR429, MIR484, MIR504, MIR505, MIR551A, MIR652, MIR95, MIR98, MIR99A, MIR99B, MIRLET7A-1, MKRN2, MKS1, MLH1, MLH3, MLN, MLST8, MLX,
MMAB, MMD, MMGT1, MMP1, MMP14, MMP24, MMP27, MMP7, MN1, MNDA, MNMIP1, MNX1, MOB4, MOCS2, MOK, MON1A, MORC3, MORN2, MOV10, MOXD1, MPDZ, MPG, MPHOSPH8, MPI, MPLKIP,
MPP7, MPZL2, MR1, MRAP2, MRC2, MRE11, MRM1, MRM3, MROH6, MRPL10, MRPL12, MRPL19, MRPL22, MRPL28, MRPL35, MRPL43, MRPL46, MRPL50, MRPS11, MRPS14, MRPS18A, MRPS18B, MRPS2, MRPS24, MRPS25,
MRPS27, MRPS30, MRPS31, MRPS34, MRPS35, MRPS6, MRPS7, MRTFA, MS4A12, MSANTD4, MSC, MSH2, MSH5, MSI1, MSL1, MSMB, MSRB1, MSX1, MT1A, MTA2, MTERF2, MTFMT, MTFP1, MTFR1L, MTG1,
MTM1, MTMR11, MTMR14, MTMR4, MTMR9, MTOR, MTRR, MTX1, MUC1, MUC20, MVK, MVP, MX2, MYBBP1A, MYC, MYCL, MYCT1, MYD88, MYEF2, MYH14, MYL1, MYLIP, MYO16, MYO18B, MYO19,
MYO1G, MYO5B, MYOZ2, MYPOP, MYT1L, N4BP3, NAA30, NAA38, NAAA, NACAD, NAGLU, NALF2, NAPB, NARS2, NCAPD2, NCAPD3, NCAPG, NCAPH, NCCRP1, NCF1, NCF4, NCKAP1L, NCKAP5, NCKIPSD, NCLN,
NCOA7, NDC1, NDE1, NDOR1, NDP, NDUFA1, NDUFA10, NDUFA3, NDUFA6, NDUFAF2, NDUFAF7, NDUFB1, NDUFB11, NDUFB4, NDUFS5, NECAP2, NECTIN1, NECTIN2, NEDD4, NEDD8, NEDD9, NEFM, NEGR1, NEIL1, NEIL3,
NEK3, NEK4, NEK6, NELFB, NEMP2, NENF, NEU1, NEURL1, NEURL1B, NEURL4, NEXMIF, NEXN, NFATC2, NFATC2IP, NFKBIE, NFRKB, NGB, NGDN, NGFR, NHLH2, NHSL2, NID2, NIM1K, NIN, NIP7,
NIPAL3, NIPAL4, NIPSNAP1, NKAP, NKIRAS2, NKX2-1, NKX2-3, NKX2-4, NKX2-8, NKX6-1, NLE1, NLRC5, NLRP7, NME2, NME3, NMUR1, NMUR2, NNAT, NOAZFP, NOB1, NOC4L, NOL10, NOL6, NOL8, NOLC1,
NOP14, NOP2, NOP9, NOPCHAP1, NOS1AP, NOS2, NOX4, NPAS3, NPAT, NPFF, NPHP3, NPL, NPRL3, NPSR1, NPTX2, NPTXR, NR1H2, NR2C2AP, NR2F1, NR4A2, NR5A1, NR5A2, NRAP, NRARP, NRG3,
NRIP1, NRIP2, NRK, NRXN1, NSD1, NSD2, NSMCE4A, NSRP1, NSUN3, NSUN4, NSUN5, NT5C, NT5DC3, NTF4, NTMT1, NTN4, NTN5, NTNG1, NUAK2, NUB1, NUBP2, NUBPL, NUDC, NUDCD3, NUDT1,
NUDT13, NUDT17, NUDT2, NUDT5, NUDT6, NUF2, NUP107, NUP188, NUP42, NUP54, NUP93, NUTF2, NXPE3, NXPH2, NXPH3, NXT1, OAS1, OASL, OAZ2, ODAD4, OGFOD3, OGG1, OIP5, OLFM1, OLFML2B,
OLFML3, OLIG1, OMA1, OMD, ONECUT2, OPLAH, OPRK1, OR10S1, OR10Z1, OR4K17, OR4K2, OR51E1, OR51E2, OR51F2, OR5C1, OR6P1, OR6V1, ORAI1, ORAI2, ORC6, OSBP2, OSBPL5, OSBPL6, OSGEP, OSGIN2,
OTC, OTUD6B, OTULIN, OTULINL, OXNAD1, P2RX4, P2RX6, P2RY1, P2RY10, P2RY12, P3H1, P3H2, P3H3, P3H4, P4HTM, PAAF1, PABIR2, PACC1, PACS1, PAFAH1B3, PAG1, PAK1IP1, PAK3, PALB2, PALM2AKAP2,
PAMR1, PANX1, PAPOLG, PAQR3, PAQR4, PAQR5, PAQR6, PARD6B, PARD6G, PARP11, PARP14, PARP3, PARS2, PARVG, PATZ1, PBDC1, PCDH15, PCDH17, PCDH7, PCED1A, PCGF1, PCGF3, PCGF6, PCID2, PCK2,
PCMT1, PCNP, PCSK2, PCSK4, PCSK6, PCSK9, PCYOX1L, PCYT1B, PDCD7, PDCL, PDE10A, PDE1A, PDE4B, PDE9A, PDGFA, PDGFD, PDGFRL, PDIA2, PDIA5, PDK2, PDK4, PDLIM3, PDP2, PDPN, PDSS1,
PDYN, PDZD7, PDZK1IP1, PDZRN3, PDZRN4, PEAR1, PECR, PEF1, PELO, PENK, PER2, PEX11A, PEX13, PEX14, PEX3, PFDN2, PFDN4, PFDN5, PFDN6, PFKFB1, PFKFB2, PFKFB4, PGAP3, PGAP6, PGM2,
PGM3, PGP, PGS1, PHACTR1, PHACTR2, PHC1, PHF1, PHF10, PHF12, PHF14, PHF7, PHF8, PHKB, PHLPP2, PHYHD1, PHYHIP, PHYKPL, PIANP, PIAS3, PIAS4, PIBF1, PICK1, PIF1, PIGQ, PIH1D1,
PIK3C2G, PIK3IP1, PIK3R4, PIKFYVE, PILRA, PIM1, PIN1, PIP4K2A, PIP4K2B, PIP4K2C, PIP4P2, PIR, PITPNM3, PITRM1, PITX2, PITX3, PJA1, PKD2, PKD2L1, PKDCC, PKIA, PKIB, PKLR, PKN3, PKNOX2,
PKP1, PLA1A, PLA2G1B, PLA2G3, PLA2G6, PLA2R1, PLAA, PLAC9, PLAG1, PLCD1, PLCD3, PLCD4, PLCE1, PLCG2, PLCH1, PLCH2, PLD1, PLD2, PLEKHA2, PLEKHA5, PLEKHA6, PLEKHG2, PLEKHG3, PLEKHG5, PLEKHH2,
PLEKHM2, PLEKHO1, PLEKHS1, PLGRKT, PLIN3, PLIN4, PLK1, PLK2, PLLP, PLP1, PLPP6, PLPP7, PLPPR5, PLS1, PLXDC1, PLXNB1, PLXND1, PM20D1, PML, PMM1, PMS1, PMS2, PNCK, PNLIP, PNO1,
PNOC, PNPLA2, PNPLA4, PNPLA8, PNPO, POFUT1, POFUT2, POGLUT1, POLD2, POLDIP2, POLE, POLE3, POLG, POLI, POLL, POLR1B, POLR1E, POLR1F, POLR1H, POLR2J, POLR3B, POLR3C, POLR3E, POLR3F, PON2,
POP4, POP5, POU2AF1, POU3F4, POU6F1, POU6F2, PPAT, PPEF1, PPFIBP2, PPIL1, PPIP5K1, PPL, PPM1G, PPM1M, PPME1, PPP1R10, PPP1R13L, PPP1R16B, PPP1R1A, PPP1R26, PPP1R35, PPP1R3C, PPP1R3D, PPP1R3G, PPP1R8,
PPP2R2C, PPP2R3A, PPP2R5B, PPP5C, PPP6R2, PPTC7, PRDM1, PRDM10, PRDM12, PRDM15, PRDM5, PRDM6, PRELID2, PREX2, PRF1, PRICKLE2, PRICKLE3, PRIM1, PRIM2, PRKAB1, PRKAG2, PRKAG3, PRKAR1B, PRKCG, PRKCQ,
PRKCZ, PRKD2, PRKDC, PRKG1, PRKRA, PRLR, PRM2, PRMT7, PRMT9, PRND, PROCR, PROK1, PROX1, PROX2, PRPF3, PRPH, PRPS1, PRPS2, PRR19, PRR35, PRR5, PRRC1, PRRC2B, PRRG2, PRRT2,
PRSS16, PRSS22, PRSS53, PRSS55, PRSS56, PSD, PSD3, PSMA2, PSMA5, PSMB9, PSMC2, PSMC6, PSMD14, PSMD6, PSMD9, PSMG4, PTCD2, PTCD3, PTCH1, PTCRA, PTGER3, PTGES3, PTGFRN, PTGR2, PTH1R,
PTH2, PTK2B, PTK7, PTOV1, PTPN21, PTPN23, PTPN5, PTPN7, PTPRB, PTPRC, PTPRD, PTPRE, PTPRG, PTPRJ, PTPRU, PTRH2, PUS3, PUS7, PUS7L, PWP2, PWWP3A, PXDC1, PXDN, PYGO1, PYM1,
PYROXD1, QPCTL, QRFP, QRFPR, QRICH2, R3HCC1L, RAB11FIP1, RAB11FIP4, RAB11FIP5, RAB13, RAB31, RAB35, RAB3B, RAB3IP, RABGEF1, RABL6, RACGAP1, RAD17, RAD18, RAD51AP1, RAD51B, RAD51C, RAD52, RAD54L2, RAF1,
RAI2, RALGPS1, RAMAC, RAMP1, RANBP3, RANGRF, RAP1GDS1, RAPGEF4, RAPGEF5, RAPGEFL1, RARA, RARG, RASA2, RASGEF1A, RASGRP3, RASL10A, RASL11B, RASSF1, RASSF10, RASSF2, RASSF4, RASSF5, RASSF6, RBM12B, RBM15B,
RBM17, RBM19, RBM23, RBM24, RBM27, RBM38, RBM41, RBM42, RBPMS, RBPMS2, RCAN2, RCAN3, RCBTB2, RCC1L, RCCD1, RCL1, RDH11, RDH14, RECK, RECQL, RECQL5, REG4, REL, RELL1, REM1,
RENBP, REPIN1, REPS2, RET, REV1, REXO1, RFC1, RFC4, RFC5, RFK, RFLNB, RGL1, RGP1, RGR, RGS10, RGS2, RGS4, RGS7, RHBDD1, RHBDD3, RHBDF1, RHBDF2, RHBDL2, RHCE, RHNO1,
RHOA, RHOBTB1, RHOBTB3, RHOD, RILPL2, RIMBP2, RIMKLA, RIMKLB, RIMS1, RIMS2, RINL, RINT1, RIPK1, RIPK2, RIPK4, RIPOR1, RIPPLY1, RITA1, RLF, RMC1, RMDN3, RNF123, RNF135, RNF138, RNF157,
RNF181, RNF182, RNF20, RNF214, RNF222, RNF40, RNF7, RNPEPL1, ROBO4, ROGDI, RP1L1, RPAP3, RPL10L, RPL17-C18orf32, RPL22, RPL22L1, RPL26L1, RPL27, RPP25L, RPP30, RPRD1A, RPRML, RPS11, RPS15, RPS6KA1,
RPS6KA5, RPTOR, RPUSD1, RPUSD3, RRAGC, RRH, RRM2, RRM2B, RRN3, RRP1B, RRP9, RRS1, RSL1D1, RSPH14, RSPO3, RSRC1, RTCA, RTN4IP1, RTN4RL1, RTP1, RTRAF, RUFY3, RUFY4, RUMY1, RUNX1,
RUNX1T1, RUNX2, RWDD1, RWDD2A, RWDD3, RXFP1, RXRG, RXYLT1, S100A10, S100A14, S100A6, S1PR3, SACK1F, SAE1, SAG, SALL2, SAMD14, SAMD5, SARNP, SARS2, SART3, SASH3, SATB1, SBF1, SBSN,
SCAF1, SCAMP5, SCAND1, SCARA5, SCARF2, SCCPDH, SCIMP, SCIN, SCML2, SCML4, SCN5A, SCNM1, SCNN1D, SCNN1G, SCO2, SCRN1, SCRT1, SCUBE2, SCUBE3, SCYL3, SDAD1, SDC1, SDC3, SDCCAG8, SDF2L1,
SDHD, SDSL, SEC13, SEC14L5, SEC16B, SEC31B, SEC61A2, SEC61G, SELENBP1, SELENOK, SELENOM, SELENOO, SELENOS, SELENOT, SELL, SELP, SEMA3A, SEMA3B, SEMA3D, SEMA3G, SEMA4A, SEMA4C, SEMA4F, SEMA4G, SEMA6A,
SEMA6D, SEMA7A, SENP2, SEPHS1, SEPTIN9, SERAC1, SERPINA3-2, SERPINA5, SERPINB5, SERPINB8, SERPINB9, SERPIND1, SERPINE1, SERPINI1, SERTAD1, SERTAD4, SESN2, SETD1B, SETD6, SETDB1, SEZ6L, SF3B6, SFI1, SFMBT1, SFRP5,
SFSWAP, SFT2D3, SFTA2, SFTPC, SFXN3, SFXN5, SGCG, SGF29, SGK3, SGO2, SGSM1, SGSM2, SGTB, SH2B1, SH2D6, SH2D7, SH3BGRL, SH3BP5L, SH3GL3, SH3KBP1, SH3PXD2A, SH3TC2, SHARPIN, SHB, SHC1

Term: salivary gland
The glands of the oral cavity whose combined secretion constitutes the saliva.
Identifier: BTO:0001203
Parent terms: is a exocrine gland; part of mouth
